# GOBP_XENOBIOTIC_TRANSMEMBRANE_TRANSPORT

Organism: Homo sapiens
Source: MSigDB 2026.2.Hs, GO biological process

xenobiotic transmembrane transport

Members (18):
- ABCA3 (ATP binding cassette subfamily A member 3)
- ABCA8 (ATP binding cassette subfamily A member 8)
- ABCB11 (ATP binding cassette subfamily B member 11)
- ABCC2 (ATP binding cassette subfamily C member 2)
- ABCC3 (ATP binding cassette subfamily C member 3)
- ABCC4 (ATP binding cassette subfamily C member 4 (PEL blood group))
- ABCC5 (ATP binding cassette subfamily C member 5)
- ATP8B1 (ATPase phospholipid transporting 8B1)
- ATRAID (all-trans retinoic acid induced differentiation factor)
- CDC50A (cell division cycle 50 P4-ATPase accessory subunit A)
- SLC19A1 (solute carrier family 19 member 1)
- SLC28A2 (solute carrier family 28 member 2)
- SLC28A3 (solute carrier family 28 member 3)
- SLC29A1 (solute carrier family 29 member 1 (Augustine blood group))
- SLC29A2 (solute carrier family 29 member 2)
- SLC37A3 (solute carrier family 37 member 3)
- SLC47A1 (solute carrier family 47 member 1)
- SYT1 (synaptotagmin 1)

Exact source: GO:0006855
